GO term: cytokinesis, division site positioning
Species: Pseudomonas aeruginosa PAO1
Database: Gene Ontology annotations
Description: The process in which a contractile ring is positioned in a specific location. This process is critical for both for both symmetric and asymmetric cell divisions.
Identifier: GO:0007105
Synonyms: cytokinesis, site selection; division plane positioning; site selection involved in cell cycle cytokinesis; site selection involved in cytokinesis
Parent terms: is a cytokinetic process
Aspect: biological process
Evidence codes: IBA biological aspect of ancestor

Genes annotated directly (1):
- minC (septum formation inhibitor): involved in, IBA
